Disease: spermatogenic failure 99
Species: Caenorhabditis elegans
Database: Alliance of Genome Resources disease annotations
Description: A spermatogenic failure characterized by male infertility due to asthenoteratozoospermia with severely reduced sperm progressive motility, sperm with a thin midpiece, absence of the annulus, and disorganization of the mitochondrial sheath that has material basis in homozygous mutation in the SEPTIN4 gene (603696) on chromosome 17q22.
Identifier: DOID:0070728
Synonyms: SPGF99
Parent terms: is a autosomal recessive disease; is a spermatogenic failure
Evidence codes: IEA electronic annotation

Associated genes (1):
- unc-59 (Septin): implicated via orthology, IEA based on SEPTIN4 (Hsa)
